Organism: Homo sapiens
Source: GenCC gene-disease validity submissions

Genes (1):
- XPC (XPC complex subunit, DNA damage recognition and repair factor): definitive (autosomal recessive, ClinGen) PMID:7675084 PMID:8298653; strong (autosomal recessive, Genomics England PanelApp); strong (autosomal recessive, Labcorp Genetics (formerly Invitae)) PMID:20301571 PMID:23173980; definitive (autosomal recessive, Myriad Women's Health); 2 more

Disease: xeroderma pigmentosum group C
Identifier: MONDO:0010211
